# abnormal insulin-like growth factor i level

Organism: Mus musculus (genes given as human orthologs)
Source: Harmonizome dataset MPO Gene-Phenotype Associations
Set type: phenotype
Association: gene-phenotype associations from phenotyping studies of knockout mice
Measurement: association by various assays depending on phenotype

anomaly in the concentration of a polypeptide hormone with growth-regulating, insulin-like, and mitogenic activities (Mammalian Phenotype Ontology, MP_0008831)

Genes (52):
- CDO1 (cysteine dioxygenase type 1)
- DRD2 (dopamine receptor D2)
- DUOX2 (dual oxidase 2)
- ERCC1 (ERCC excision repair 1, endonuclease non-catalytic subunit)
- ESR1 (estrogen receptor 1)
- ESR2 (estrogen receptor 2)
- FGF21 (fibroblast growth factor 21)
- FOXL2 (forkhead box L2)
- FTO (FTO alpha-ketoglutarate dependent dioxygenase)
- GALC (galactosylceramidase)
- GHR (growth hormone receptor)
- GHRH (growth hormone releasing hormone)
- GHRHR (growth hormone releasing hormone receptor)
- GHSR (growth hormone secretagogue receptor)
- GPER1 (G protein-coupled estrogen receptor 1)
- HNF1A (HNF1 homeobox A)
- HTR2C (5-hydroxytryptamine receptor 2C)
- IGF1 (insulin like growth factor 1)
- IL1B (interleukin 1 beta)
- IL1R1 (interleukin 1 receptor type 1)
- ITPRID2 (ITPR interacting domain containing 2)
- LHX3 (LIM homeobox 3)
- LIF (LIF interleukin 6 family cytokine)
- MARK2 (microtubule affinity regulating kinase 2)
- MBD5 (methyl-CpG binding domain protein 5)
- MEX3C (mex-3 RNA binding family member C)
- MTOR (mechanistic target of rapamycin kinase)
- NCOA3 (nuclear receptor coactivator 3)
- NPY2R (neuropeptide Y receptor Y2)
- NPY6RP (neuropeptide Y receptor Y6, pseudogene)
- OPA3 (outer mitochondrial membrane lipid metabolism regulator OPA3)
- PDYN (prodynorphin)
- PTPRS (protein tyrosine phosphatase receptor type S)
- PYY (peptide YY)
- RASGRF1 (Ras protein specific guanine nucleotide releasing factor 1)
- RIMS2 (regulating synaptic membrane exocytosis 2)
- SAFB (scaffold attachment factor B)
- SIRT6 (sirtuin 6)
- SLC13A1 (solute carrier family 13 member 1)
- SLC39A14 (solute carrier family 39 member 14)
- SMPD3 (sphingomyelin phosphodiesterase 3)
- SOCS2 (suppressor of cytokine signaling 2)
- SPR (sepiapterin reductase)
- STAT3 (signal transducer and activator of transcription 3)
- STAT5B (signal transducer and activator of transcription 5B)
- SUCO (SUN domain containing ossification factor)
- THRA (thyroid hormone receptor alpha)
- THRB (thyroid hormone receptor beta)
- TP53 (tumor protein p53)
- TPH2 (tryptophan hydroxylase 2)
- TUT4 (terminal uridylyl transferase 4)
- ZMPSTE24 (zinc metallopeptidase STE24)

Link: http://www.informatics.jax.org/searches/Phat.cgi?id=MP:0008831
